Organism: Homo sapiens
Source: Harmonizome dataset DrugBank Drug Targets
Set type: drug
Association: protein-drug associations by manual literature curation
Measurement: association by literature curation

Genes (22):
CYP1A2, PDGFRB, ABCB1, NTRK1, ABCA3, ORM1, ABCG2, PTGS1, PDGFRA, CYP3A7, ALB, CYP2C9, ABL1, CYP2D6, RET, CSF1R, KIT, SLC22A2, CYP3A5, CYP2C19, SLC22A1, DDR1

Gene set: Imatinib
Link: http://www.drugbank.ca/drugs/DB00619
